Organism: Danio rerio
Source: Gene Ontology annotations
Aspect: biological process
Evidence codes: IEA electronic annotation

Genes annotated directly (1):
- pcsk1nl (proprotein convertase subtilisin/kexin type 1 inhibitor, like): involved in, IEA

Further genes annotated to more specific terms (2):
- enpep (glutamyl aminopeptidase)
- ace (angiotensin I converting enzyme (peptidyl-dipeptidase A) 1)

GO term: peptide hormone processing
The generation of a mature peptide hormone by posttranslational processing of a prohormone.
Identifier: GO:0016486
Parent terms: is a hormone metabolic process; is a signaling receptor ligand precursor processing
Child terms with annotated genes: angiotensin maturation (2)
